# HT-29 cell

Organism: Homo sapiens
Source: Enrichr library Tissue Protein Expression from ProteomicsDB
Set type: proteins with high abundance in a cell line or tissue by mass spectrometry
Resource: https://www.proteomicsdb.org/

Genes (301):
TUBGCP5, FIRRM, ZBTB49, TESC, FRRS1, LGALS4, LIME1, UGT1A8, DHX32, COL17A1, TOPBP1, CORO2A, SNAI3, DEUP1, AP1AR, CAMTA1, ZNF217, ZNF777, MACC1, TJP3, PIP5KL1, DUSP28, ART4, KIAA0040, FAT1,
CTNNBIP1, NECTIN1, FASTKD3, EHF, MAST1, MMP7, ABCA7, ENTPD2, TMEM139, CDH24, L3MBTL1, ITPRIPL2, EDIL3, PSD, PARP16, PEAK1, GLB1L2, SULT2B1, CC2D2A, UGT1A7, AKR7A3, MAD2L1BP, MB21D2, UGT1A10, TSPAN1,
MPZL2, PNMA5, MYO18B, THUMPD2, DENND3, CDK5RAP1, AGBL1, CDC45, SERPINA10, STRA13, B4GALT3, PEX26, DHRS9, CALB2, PROM1, NEMP1, EGF, ZFYVE27, PIK3AP1, FBXO34, RIPK3, VIL1, EPS8L3, VSIG10L, MBP,
MTSS2, POF1B, ZNF681, DNMBP, EFCAB3, ELMO3, RET, ALG10, CTCF, TNS4, CALHM4, DEGS2, TMEM45B, GALNT14, MAZ, MYSM1, UNC50, ENTPD4, BCAS1, CHCHD7, BCL2L15, SERINC5, RGS19, CD300LD-AS1, CCDC32,
SPINDOC, DUSP15, NOS2, ZMYND19, TSPAN8, QPCT, OR5D14, AMIGO2, ARHGAP27, SYS1, MDS2, ARAP2, KRT20, CALML4, NEK2, NCOR1, FANCL, BSCL2, CA9, DNASE1L3, SLC50A1, ZYG11A, BET1L, SYT7, DIPK1C,
SIGIRR, CD300LB, KLK6, FAM182A, HAS3, KBTBD3, RP1, NTHL1, SLC35D3, ZDHHC20, PLA2G2E, SLC45A3, TMCC3, AKAP4, MAGEB5, IFI27, SLIT1, TIGD2, CFAP184, PLEK2, CARD9, SLC14A1, FAM184B, TMEM9, ZNF778,
AMHR2, ACSL5, NMBR, PADI1, MMP3, PRPF18, IDO2, SLIT3, MTIF3, GRIN1, WWP2, TAPT1, HILPDA, GRK4, YIPF2, OTX2, CDC42SE2, NR2F6, ZNF397, FAT4, PLA2G12A, WFIKKN2, NDFIP1, MSH4, NWD1,
ESAM, TTC5, KATNA1, RPP25, TAF2, TMEFF2, KLK10, ANXA13, EBLN2, CEP152, DNAJC15, MUC13, PIK3C2B, MYO15A, EFNB1, IGFBP4, ARSL, CHKA, ATAD5, COL21A1, STAMBPL1, VSIG2, NSUN7, ATP8B1, TEAD1,
PCDHA8, LTO1, ZNF77, CIC, JSRP1, PLEKHA6, SEMA4D, USP9Y, HAUS2, PPFIA3, NOXO1, TSPAN11, BPIFC, APC2, CFAP20DC, DOCK8-AS1, THAP12, LIN37, MAP3K3, THSD7B, PPFIA2, ANXA10, DDHD2, COL6A6, ANKS4B,
LRP8, CDC14C, FAM187A, SLC39A9, DISC1, INTS6L, ANO1, IGFBP6, LRP2, FERMT1, ZAP70, SAMD12, RMI2, MYORG, GUCY1A1, ABCC12, PRSS47P, ETV2, RNLS, NLRP10, MAP3K9, SRRM3, GALNT12, NUAK1, IL31,
MYL12B, PLAAT3, BRD1, IRAK3, ANXA9, CDS1, NIPA1, CSRNP3, GCNT3, LMBR1, TM4SF4, TLR7, RAB44, ESRRA, RAB20, SLC10A3, SP1, GUCY1B2, CKS2, UBXN11, KCTD10, RNF139, GEMIN7, ST3GAL1, MMP15,
MYL12A, NAT2, PABPC4L, VTI1A, NDUFV3, CETN3, C1orf50, MX2, UQCC6, WBP4, TRIM67, PTPRH, TEAD3, CABLES1, KLHL25, PLPP2, ZSWIM9, ACOT11, TICAM1, KIF5C, TBC1D22A, DSTYK, CENPH, IL1RN, KLK11,
SLC44A4
